GO term: plasmodesma organization
Species: Arabidopsis thaliana
Database: Gene Ontology annotations
Description: A process that is carried out at the cellular level which results in the assembly, arrangement of constituent parts, or disassembly of a plasmodesma, a fine cytoplasmic channel, found in all higher plants, that connects the cytoplasm of one cell to that of an adjacent cell.
Identifier: GO:0009663
Synonyms: plasmodesma organisation
Parent terms: is a cell-cell junction organization
Aspect: biological process
Evidence codes: IBA biological aspect of ancestor; IDA direct assay; IMP mutant phenotype

Genes annotated directly (8):
- AT1G22610 (C2 calcium/lipid-binding plant phosphoribosyltransferase family protein): involved in, IDA PMID:39464151
- AT1G43580 (Sphingomyelin synthetase family protein): involved in, IMP PMID:31182845
- AT1G51570 (Calcium-dependent lipid-binding (CaLB domain) plant phosphoribosyltransferase family protein): involved in, IDA PMID:39464151
- AT3G15380 (Plasma-membrane choline transporter family protein): acts upstream of or within, IMP PMID:27743414 | involved in, IMP PMID:27743414; IMP PMID:29284002
- AT3G57880 (Calcium-dependent lipid-binding (CaLB domain) plant phosphoribosyltransferase family protein): involved in, IDA PMID:39464151
- EMB1586 (P-loop containing nucleoside triphosphate hydrolases superfamily protein): acts upstream of or within, IMP PMID:11874921
- EMB2757 (Transducin/WD40 repeat-like superfamily protein): involved in, IMP PMID:22411811
- KOB1 (elongation defective 1 protein / ELD1 protein): acts upstream of or within, IMP PMID:22457425 | involved in, IBA
